isoprenoid binding
Rattus norvegicus, Gene Ontology annotations

Binding to an isoprenoid compound, isoprene (2-methylbuta-1,3-diene) or compounds containing or derived from linked isoprene (3-methyl-2-butenylene) residues.

Identifier: GO:0019840
Parent terms: is a lipid binding
Child terms with annotated genes: retinoid binding (34)
Aspect: molecular function
Evidence codes: IDA direct assay; IEA electronic annotation; ISO sequence orthology; ISS sequence or structural similarity

Genes annotated directly (3):
- Coq9 (coenzyme Q9): enables, ISS; IEA; ISO
- Or6e1 (olfactory receptor family 6 subfamily E member 1): enables, ISO
- Rabggtb (Rab geranylgeranyltransferase subunit beta): enables, IDA PMID:12620235

Further genes annotated to more specific terms (34):
Opn5, Akr1b10, Ugt1a2, Rlbp1, Cyp26c1, Adh4, Aldh1a2, Cyp26a1, Rbp7, Rho, Ugt1a9, Rbp3, Adh7, Igf2r, Ugt1a1, Akr1b15, Ptgds, Crabp1, Lcn12, Opn4, Serpina5, Nr2f2, Rxra, Cyp26b1, Rbp4,
Rara, Rbp2, Rbp1, Abca4, Crabp2, Opn3, Fabp5, Lrat, Cyp2w1
